Organism: Xenopus tropicalis
Source: Gene Ontology annotations
Aspect: molecular function
Evidence codes: IBA biological aspect of ancestor

Genes annotated directly (1):
- slc5a10 (solute carrier family 5 (sodium/sugar cotransporter), member 10): enables, IBA

GO term: fructose:sodium symporter activity
Enables the transfer of a solute or solutes from one side of a membrane to the other according to the reaction: D-fructose(out) + Na+(out) = D-fructose(in) + Na+(in).
Identifier: GO:0140930
Parent terms: is a fructose transmembrane transporter activity; is a carbohydrate:monoatomic cation symporter activity; is a solute:sodium symporter activity
